regulation of neutrophil mediated cytotoxicity
Bos taurus, Gene Ontology annotations

Any process that modulates the rate, frequency or extent of neutrophil mediated killing of a target cell, the directed killing of a target cell by a neutrophil.

Identifier: GO:0070948
Synonyms: regulation of neutrophil mediated cell killing
Parent terms: is a regulation of leukocyte mediated cytotoxicity; is a regulation of myeloid leukocyte mediated immunity
Regulates: regulates neutrophil mediated cytotoxicity
Aspect: biological process
Evidence codes: IEA electronic annotation; ISS sequence or structural similarity

Genes annotated directly (2):
- DNASE1L3 (deoxyribonuclease 1L3): involved in, IEA
- DNASE1 (deoxyribonuclease 1): involved in, IEA; ISS PMID:29191910
